GO term: alanyl-tRNA aminoacylation
Species: Candidozyma auris
Database: Gene Ontology annotations
Description: The process of coupling alanine to alanyl-tRNA, catalyzed by alanyl-tRNA synthetase. The alanyl-tRNA synthetase is a class-II synthetases. The activated amino acid is transferred to the 3'-OH group of an alanine accetping tRNA.
Identifier: GO:0006419
Parent terms: is a tRNA aminoacylation for protein translation
Aspect: biological process
Evidence codes: IEA electronic annotation

Genes annotated directly (3):
- B9J08_003934: acts upstream of or within, IEA
- CJI97_001484: acts upstream of or within, IEA
- CJI97_004088: acts upstream of or within, IEA
